Organism: Mycobacterium tuberculosis H37Rv
Source: iModulonDB, dataset modulome
Method: independent component analysis of an RNA expression compendium
Expression variance explained: 0.41%

Member genes:
- citE (Rv2498c): citrate (pro-3S)-lyase subunit beta [Carbohydrate transport and metabolism]
- Rv2499c: oxidase regulatory-like protein [Lipid transport and metabolism]
- fadE19 (Rv2500c): acyl-CoA dehydrogenase FadE19 [Lipid transport and metabolism]
- accA1 (Rv2501c): acetyl/propionyl-CoA carboxylase subuit alpha [Lipid transport and metabolism]
- accD1 (Rv2502c): acetyl-/propionyl-CoA carboxylase subunit beta [Lipid transport and metabolism]
- scoB (Rv2503c): succinyl-CoA:3-ketoacid-CoA transferase subunit B [Lipid transport and metabolism]
- scoA (Rv2504c): succinyl-CoA:3-ketoacid-CoA transferase subunit A [Lipid transport and metabolism]
- fadD35 (Rv2505c): fatty-acid--CoA ligase FadD35 [Lipid transport and metabolism]

iModulon: BkaR iModulon
Regulator: bkaR
Function: Transcription factor that regulates genes related to branched-chain keto-acid metabolism
Category: Central Carbon
Overlap with the known regulon: precision 16%, recall 75%
